GO term: negative regulation of UDP-N-acetylglucosamine biosynthetic process
Species: Rattus norvegicus
Database: Gene Ontology annotations
Description: Any process that stops, prevents or reduces the frequency, rate or extent of the UDP-N-acetylglucosamine biosynthetic process.
Identifier: GO:0106279
Parent terms: is a negative regulation of biosynthetic process; is a negative regulation of phosphorus metabolic process; is a negative regulation of nucleobase-containing compound metabolic process; is a negative regulation of small molecule metabolic process; is a regulation of UDP-N-acetylglucosamine biosynthetic process
Regulates: negatively regulates UDP-N-acetylglucosamine biosynthetic process
Aspect: biological process
Evidence codes: IEA electronic annotation; ISO sequence orthology

Genes annotated directly (1):
- Amdhd2 (amidohydrolase domain containing 2): involved in, IEA; ISO
